GO term: heme transmembrane transporter activity
Species: Candidozyma auris
Database: Gene Ontology annotations
Description: Enables the transfer of heme from one side of a membrane to the other.
Identifier: GO:0015232
Synonyms: haem transporter activity
Parent terms: is a transmembrane transporter activity
Aspect: molecular function
Evidence codes: IEA electronic annotation

Genes annotated directly (1):
- B9J08_000002: enables, IEA
